# Zfp280d

Organism: Mus musculus
Source: miEAA, NPInter mature

microRNAs (18):
mmu-miR-1193-3p, mmu-miR-130b-3p, mmu-miR-141-3p, mmu-miR-1902, mmu-miR-200a-3p, mmu-miR-340-3p, mmu-miR-3470a, mmu-miR-3475-3p, mmu-miR-433-3p, mmu-miR-452-3p, mmu-miR-488-3p, mmu-miR-542-3p, mmu-miR-654-3p, mmu-miR-666-3p, mmu-miR-669h-3p, mmu-miR-674-3p, mmu-miR-713, mmu-miR-875-3p
